Organism: Homo sapiens
Source: Enrichr library DSigDB
Set type: genes related to a drug: targets, kinase assay hits, perturbation signatures and literature links
Resource: http://tanlab.ucdenver.edu/DSigDB/DSigDBv1.0/

Genes (12):
- ABCB1 (ATP binding cassette subfamily B member 1)
- CYP1A1 (cytochrome P450 family 1 subfamily A member 1)
- NFE2L2 (NFE2 like bZIP transcription factor 2)
- GMNN (geminin DNA replication inhibitor)
- CRYZ (crystallin zeta)
- PLIN5 (perilipin 5)
- IL1B (interleukin 1 beta)
- VDR (vitamin D receptor)
- CYP1B1 (cytochrome P450 family 1 subfamily B member 1)
- TDP1 (tyrosyl-DNA phosphodiesterase 1)
- ABHD5 (abhydrolase domain containing 5, lysophosphatidic acid acyltransferase)
- EHMT2 (euchromatic histone lysine methyltransferase 2)

Set: 2'-Hydroxychalcone CTD 00000681
